Organism: Homo sapiens
Source: Gene Ontology annotations
Aspect: biological process
Evidence codes: IEA electronic annotation

Genes annotated directly (1):
- STOX1 (storkhead box 1): involved in, IEA

GO term: positive regulation of otic vesicle morphogenesis
Any process that activates or increases the frequency, rate or extent of otic vesicle morphogenesis.
Identifier: GO:1904120
Synonyms: up regulation of otic vesicle morphogenesis; up-regulation of otic vesicle morphogenesis; upregulation of otic vesicle morphogenesis
Parent terms: is a positive regulation of animal organ morphogenesis; is a regulation of otic vesicle morphogenesis; is a positive regulation of morphogenesis of an epithelium
Regulates: positively regulates otic vesicle morphogenesis
